Organism: Aspergillus nidulans FGSC A4
Source: Gene Ontology annotations
Aspect: cellular component
Evidence codes: IEA electronic annotation

Genes annotated directly (2):
- ANIA_05686 (tropomyosin tpmA): is active in, IEA
- ANIA_06341 (coronin): is active in, IEA

GO term: mating projection actin fusion focus
A focus at the mating projection tip where the cell wall is degraded during cytogamy. Actin filaments form an aster-like structure from this location.
Identifier: GO:1990819
Parent terms: is a cellular anatomical structure; part of actin cytoskeleton; part of mating projection tip
